Gene set: BL1111 (CENPF)
Species: Homo sapiens
Database: Harmonizome dataset NURSA Protein Complexes
Set type: protein complex
Association: protein-protein complex associations by identification of protein in complex recovered using IP-MS
Measurement: protein complex by immuno-precipitation followed by mass spectrometry

Genes (299):
ACTB ACTC1 ACTL6A AGAP3 AKAP13 AKAP9 ALYREF ANXA2 API5 ARHGEF18 ARHGEF2 ARID2 BAZ1B BAZ2A BEST1 BPTF BRIX1 C4B CBX8 CCDC6 CDC5L CDK5RAP2 CENPF CHD3 CHD4
CKAP5 CNOT1 CNOT2 COPG1 COPZ1 CPSF6 CSTA DCD DDB1 DDX17 DDX18 DDX21 DDX27 DDX3Y DDX46 DDX5 DDX50 DDX51 DDX52 DDX55 DEK DHX9 DIDO1 DKC1 DLAT
DNAJA1 DNM2 DSG1 DSP DYNC1H1 EBNA1BP2 EEF1A1 EEF1A2 EIF3A EIF3CL EIF4A1 EIF4A3 EIF4G1 ELAVL1 ENAH EPRS1 EXOSC10 EXOSC2 EXOSC3 EXOSC6 EXOSC8 EXOSC9 FASN FBL FIP1L1
FLNA FTSJ3 GATAD2A GATAD2B GCN1 GLYR1 GTF2I GTF3C1 GTF3C2 H1-1 H1-10 H1-3 H2AC8 HDAC1 HDAC2 HNRNPA1 HNRNPA3 HNRNPAB HNRNPD HNRNPF HNRNPH2 HNRNPK HNRNPL HNRNPM HNRNPR
HNRNPU HP1BP3 HSP90AA1 HSP90AB1 HSPA1B HSPA1L HSPA5 HSPA6 HSPA8 HSPA9 HSPB1 ILF2 INTS1 INTS4 KHDRBS1 KIF23 KIFC1 KMT2A KPNA2 LMNA LUC7L LUC7L2 LUC7L3 LYZ MAD1L1
MAGED2 MATR3 MDC1 MEN1 MKI67 MSH6 MTA2 MTCL1 MTREX MYH9 NAT10 NDRG1 NELFA NELFCD NFIA NFIB NHP2 NIBAN2 NIP7 NOLC1 NOP2 NOP56 NOP58 NPM1 NUCLEOLIN
NUMA1 NUP153 OSBPL3 PABPC1 PARP1 PCBP1 PCBP2 PDCD11 PDE4DIP PDS5A PHF3 PIAS2 PKP3 PLOD1 POLDIP3 POLR1A POLR1C POLR1E POLR1G POLR2A POLR2B PPP1CC PRKACA PRKACB PRKACG
PRKAR2A PRKDC PRPF19 PRPF4 PRPF40A PRPF8 PRRC2A PRRC2C PUF60 RACGAP1 RANBP2 RANGAP1 RAVER1 RBBP4 RBBP7 RBM15 RBM25 RBM39 RBMXL1 RFC1 RFC2 RFC3 RFC4 RFC5 RIF1
RPL10 RPL10A RPL11 RPL13A RPL14 RPL18 RPL19 RPL21 RPL23A RPL3 RPL4 RPL5 RPL6 RPL7 RPL7A RPL8 RPLP0 RPS2 RPS24 RPS27A RPS3 RPS4Y1 RPS6 RPS7 RPS8
RUVBL1 RUVBL2 SAFB SART1 SCAF11 SCAF4 SEC16A SEPTIN2 SEPTIN9 SF3B1 SF3B2 SF3B3 SF3B4 SMARCA2 SMARCA4 SMARCA5 SMARCC1 SMARCC2 SMARCE1 SNRNP200 SNRNP40 SP1 SPTAN1 SPTBN1 SRP14
SRPK1 SRRT SSRP1 SYMPK SYNCRIP TAF10 TAF4 TARDBP TBL3 TCOF1 TMPO TOP1 TOP2A TOP2B TP53BP1 TPR TRA2B TRIM21 TRIM28 TRIOBP TRIP13 TSPYL1 TUBA1B TUBA3E TUBB
TUBB4B TUBB6 U2AF1 U2AF2 U2SURP UGGT2 UTP18 VIM VIT WDR36 WDR82 WRNIP1 WTAP XPO1 XRCC6 YBX1 YWHAG ZBTB7A ZC3H4 ZFC3H1 ZMYND8 ZNF148 ZNF687 ZNRD2
